Organism: Homo sapiens
Source: Enrichr library DisGeNET
Set type: genes associated with a disease
Resource: https://www.disgenet.org

Genes (26):
- BRCA1 (BRCA1 DNA repair associated)
- CBFB (core-binding factor subunit beta)
- CCL27 (C-C motif chemokine ligand 27)
- CDH1 (cadherin 1)
- CISH (cytokine inducible SH2 containing protein)
- CLDN4 (claudin 4)
- CLDN7 (claudin 7)
- CTCF (CCCTC-binding factor)
- DPEP1 (dipeptidase 1)
- ERBB2 (erb-b2 receptor tyrosine kinase 2)
- ESR1 (estrogen receptor 1)
- FGFR2 (fibroblast growth factor receptor 2)
- HBG1 (hemoglobin subunit gamma 1)
- LGR6 (leucine rich repeat containing G protein-coupled receptor 6)
- LMNA (lamin A/C)
- MAP3K1 (mitogen-activated protein kinase kinase kinase 1)
- MIR375 (microRNA 375)
- MLH1 (mutL homolog 1)
- MMP9 (matrix metallopeptidase 9)
- MSH2 (mutS homolog 2)
- NME1 (NME/NM23 nucleoside diphosphate kinase 1)
- PGR (progesterone receptor)
- PIK3CA (phosphatidylinositol-4,5-bisphosphate 3-kinase catalytic subunit alpha)
- PRLR (prolactin receptor)
- TP53 (tumor protein p53)
- TWIST1 (twist family bHLH transcription factor 1)

Set: Lobular carcinoma in situ of breast
